Relations of Homo sapiens ARHGAP5 in MSigDB transcription factor motif sets, through Pathway Commons

ARHGAP5 has its expression controlled by CEBPA; GTF2A1; GTF2A2; GTF3A; HNF1A; IRF1; IRF2; MAZ; NHLH1; PAX4; REL; RELA; RREB1; TCF3; TFCP2.